GO term: ribosomal small subunit assembly
Species: Bos taurus
Database: Gene Ontology annotations
Description: The aggregation, arrangement and bonding together of constituent RNAs and proteins to form the small ribosomal subunit.
Identifier: GO:0000028
Parent terms: is a protein-RNA complex assembly; part of ribosome assembly; part of ribosomal small subunit biogenesis
Child terms with annotated genes: cytosolic small ribosomal subunit assembly (2); mitochondrial small ribosomal subunit assembly (6)
Aspect: biological process
Evidence codes: IBA biological aspect of ancestor; IEA electronic annotation; ISS sequence or structural similarity

Genes annotated directly (2):
- RPSA (ribosomal protein SA): involved in, IBA; IEA
- ERAL1 (Era like 12S mitochondrial rRNA chaperone 1): involved in, IEA; ISS; IBA

Genes annotated directly: involved in, IBA (5):
RPS28, PWP2, F1MR01, A0A3Q1LNR2, RRP7

Further genes annotated to more specific terms (7):
ABT1, MCAT, METTL15, METTL17, NOA1A, RBFA, XRCC5
